Phenotype: abdominal 5 basiconical sensillum dbd
Species: Drosophila melanogaster
Database: FlyBase phenotype annotations (phenotypic class, or the anatomical structure affected)

Genes whose perturbation gives this phenotype (1):
- spdo (sanpodo): spdo<K433> PMID:9550717; spdo<G104> PMID:9550717
